Pathway: thiosulfate disproportionation III (rhodanese)
Species: Mus musculus
Database: MouseCyc, ConsensusPathDB

Genes (1):
- Tst (thiosulfate sulfurtransferase, mitochondrial)
